Organism: Homo sapiens
Source: ChEA3, GTEx co-expression library
Content: the 300 genes whose expression follows the factor's most closely across GTEx samples

Co-expressed genes (300):
GABRA6, ZIC4, ETV1, EN2, AKAIN1, BARHL2, TIAM1, ALS2, CNPY1, ZIC3, ZIC2, ZIC5, MTCL2, VSX1, CHN2, CCDC175, CBLN1, NEUROD1, FSTL5, ZIC1, CRTAM, SYT2, KCNK9, CBLN3, MTCL1,
SHF, PAX6, ADAM22, SLC35F4, MMP24, CAMKK2, MYT1, TRIM67, KCNC1, PPFIA4, MIR124-1HG, MAB21L1, ZNF702P, TMC2, CACNA1A, KCND2, RELN, GRM4, NREP, UNCX, GRM1, CAMK4, PKD1, PRR35, SRRM3,
XKR7, ZP2, NPTX1, PCDHGC4, TMEM266, BARHL1, TMEM145, STXBP5L, GLCE, SRRM4, GABRD, LINC02010, KLHL3, STRC, CALN1, ZBTB18, ENO2, WSCD2, ABLIM1, GRIN2C, FAT2, SCN2A, GRIK2, TLX3, RUNX1T1,
MEGF11, DIRAS2, GPR137C, CLVS2, TMEM178A, GACAT2, CA10, PCDHA8, SLC8A2, MDGA1, VAX2, MAP3K12, TRIM3, OTX2, LINC00304, LINC02054, SHISA8, MCF2L, SKOR1, PRRT2, KIAA0087, SYT4, CLK4, FGF3, STARD4-AS1,
DAB2IP, ZFYVE28, LINC01772, TFAP2E, ADAM11, MICAL2, KCTD2, NRXN3, TLE2, NRXN2, NEUROD2, VWC2, ZNF382, KCNAB3, RBFOX3, DISP2, PCLO, PKIB, CCDC177, CKMT1B, RNF112, OIP5-AS1, CROCCP3, TMEM132E, ADAMTS18,
OR1F1, TRIM9, PRCD, FAM131C, ANK3, PSD3, CDH22, KCNA1, FGF17, SLC6A7, CCNP, RIT2, UBAP1L, AMER3, RASGEF1C, CHD7, STXBP1, TUBB4A, RGS11, CACNG2, CNTN6, PAXIP1, PCDHA5, HECTD4, PPIP5K1,
TMEM151B, CERS5, GALNT9, SH3GL2, ZNF30, C20orf204, PAK5, BRICD5, ELAVL3, RUFY2, FGF9, ACAP3, MORN1, ARHGEF33, CADPS2, PLEKHD1, CPLX4, CARMIL3, PLK5, LCN8, PHEX-AS1, SPOCK1, PTPRR, CDH18, TLL1,
LRRC74BNL, SKI, IGLON5, SPTBN4, C2CD5, SYNE1, MADD, TNFRSF25, ZNF157, TSPAN9, GRIA4, CADM3, NPFFR1, TRPM3, MAPK8IP3, RIMS1, TRMT9B, UNC80, SRGAP3, GPR83, PCDHA2, KCNJ3, RPAP2, RBFOX2, ZNF337,
ARVCF, ABCG4, RAB37, GRAMD1B, DGCR5, GALNT13, PCDHA11, ZNF549, SNAP25, KCNK1, GPR158, GAS7, NOVA1, SCRT2, SPTAN1, RNF144A, ATP6V1G2, PPM1H, NMNAT2, LUC7L3, SPHKAP, SLC12A5, ZBTB46, L1CAM, ZNF781,
PVALEF, SYNGR1, PISD, CELSR3, ZBTB41, SALL2, ADAM20P1, IGSF21, FGF20, YPEL4, PRKCZ-AS1, GRID2, GNG13, TRANK1, LINC02552, STRCP1, POLR3F, RASGRF1, KCTD8, SLC22A31, CDR2L, WAC, ANKS6, SSPOP, KIAA0513,
COL13A1, ZFPM2, TENM1, KRTAP5-AS1, FAM131B, PCDHA6, PCBP4, LINC02693, POLB, IQSEC3, MATCAP1, DHDDS, ZNF493, CDH15, HTR5A, CACNB4, TMEM120B, MAST1, TRIM46, SRGAP2B, NHLH2, PDZD7, USP45, STX1B, KCNT1,
SYT9, HPCAL1, GABRB2, LZTS3, ZNF461, TAS2R4, PCBP3, COL27A1, SAMD14, SRGAP2C, MAGEE2, PURG, CRTC1, PVALB, MICAL3, NRIP2, IGDCC3, CPLX2, ATP2B2, SPIN3, C14orf132, OPCML, SLC1A6, DNM3, NDRG3

Transcription factor: ZNF521 (zinc finger protein 521)
